Organism: Rattus norvegicus
Source: Alliance of Genome Resources disease annotations
Evidence codes: IEA electronic annotation

Associated genes (1):
- Atl3 (atlastin GTPase 3): implicated via orthology, IEA based on ATL3 (Hsa)

Disease: hereditary sensory neuropathy type 1F
A hereditary sensory and autonomic neuropathy type 1 characterized by distal sensory impairment that appears during the second or third decade of life, resulting in painless ulceration of the feet with poor healing, which can progress to osteomyelitis, bone destruction, and amputation that has material basis in heterozygous mutation in the ATL3 gene on chromosome 11q13.
Identifier: DOID:0070154
Synonyms: hereditary sensory neuropathy type IF; HSN 1F; HSN1F; HSN IF
Parent terms: is a hereditary sensory and autonomic neuropathy type 1
